Disease: External Carotid Artery Stenosis
Species: Homo sapiens
Database: DisGeNET, curated associations
UMLS: C0751636
Class: Disease or Syndrome

Associated genes (5):
- APOE (apolipoprotein E): score 0.30; CTD; 1 papers
- CXCL9 (C-X-C motif chemokine ligand 9): score 0.30; CTD; 1 papers
- TNFRSF11B (TNF receptor superfamily member 11b): score 0.30; CTD; 1 papers
- CLEC11A (C-type lectin domain containing 11A): score 0.30; CTD; 1 papers
- SPP1 (secreted phosphoprotein 1): score 0.30; CTD; 1 papers
